Organism: Homo sapiens
Source: DSigDB
Evidence: approved drug, PubChem bioassay activity

Targets (1):
- NR3C1 (nuclear receptor subfamily 3 group C member 1): EC50 0.00049 uM

Compound: Fluticasone furoate
